# NONHSAG000059

Organism: Homo sapiens
Source: miEAA, NPInter mature

microRNAs (9):
hsa-miR-185-3p, hsa-miR-28-3p, hsa-miR-320b, hsa-miR-320c, hsa-miR-365a-3p, hsa-miR-365b-3p, hsa-miR-4306, hsa-miR-4429, hsa-miR-4644
